microRNA set: RP11-521B24.3
Species: Homo sapiens
Database: miEAA, NPInter mature

microRNAs (24):
hsa-miR-378f, hsa-miR-214-5p, hsa-miR-7-2-3p, hsa-miR-138-2-3p, hsa-miR-378c, hsa-miR-143-3p, hsa-miR-486-3p, hsa-miR-744-3p, hsa-miR-22-3p, hsa-miR-378e, hsa-miR-485-3p, hsa-miR-346, hsa-miR-378h, hsa-miR-378a-5p, hsa-miR-6088, hsa-miR-668-3p, hsa-miR-378d, hsa-miR-339-5p, hsa-miR-6884-5p, hsa-miR-185-3p, hsa-miR-422a, hsa-miR-378i, hsa-miR-4770, hsa-miR-378b
